Organism: Homo sapiens
Source: miEAA, NPInter mature

microRNAs (18):
hsa-miR-105-3p, hsa-miR-1272, hsa-miR-1908-5p, hsa-miR-30a-3p, hsa-miR-30b-3p, hsa-miR-30c-1-3p, hsa-miR-30d-3p, hsa-miR-30e-3p, hsa-miR-3125, hsa-miR-3132, hsa-miR-3136-5p, hsa-miR-335-3p, hsa-miR-34b-3p, hsa-miR-449c-3p, hsa-miR-542-3p, hsa-miR-663a, hsa-miR-7-1-3p, hsa-miR-7-2-3p

microRNA set: ESPN
